Organism: Homo sapiens
Source: TFLink, small- and large-scale evidence (part 1 of 5)

Targets (17535):
A1BG, A1CF, A2M, A2ML1, A4GALT, A4GNT, AAAS, AACS, AADAC, AADACL2, AADACL4, AADAT, AAGAB, AAK1, AAMDC, AAMP, AANAT, AAR2, AARD, AARS1, AARS2, AARSD1, AASDH, AASDHPPT, AASS,
AATF, ABAT, ABCA1, ABCA10, ABCA13, ABCA2, ABCA3, ABCA4, ABCA5, ABCA6, ABCA7, ABCA8, ABCA9, ABCB1, ABCB10, ABCB11, ABCB4, ABCB5, ABCB6, ABCB7, ABCB8, ABCB9, ABCC1, ABCC10, ABCC11,
ABCC12, ABCC2, ABCC3, ABCC4, ABCC5, ABCC6, ABCC8, ABCC9, ABCD1, ABCD2, ABCD3, ABCD4, ABCE1, ABCF1, ABCF2, ABCF3, ABCG1, ABCG2, ABCG4, ABCG8, ABHD1, ABHD10, ABHD11, ABHD12, ABHD13,
ABHD14A, ABHD14A-ACY1, ABHD14B, ABHD15, ABHD16A, ABHD16B, ABHD17A, ABHD17B, ABHD17C, ABHD18, ABHD2, ABHD3, ABHD4, ABHD5, ABHD6, ABHD8, ABI1, ABI2, ABI3, ABI3BP, ABITRAM, ABL1, ABL2, ABLIM1, ABLIM2,
ABLIM3, ABR, ABRA, ABRACL, ABRAXAS1, ABRAXAS2, ABT1, ABTB1, ABTB2, ABTB3, ACAA1, ACAA2, ACACA, ACACB, ACAD10, ACAD11, ACAD8, ACAD9, ACADL, ACADM, ACADS, ACADSB, ACADVL, ACAN, ACAP1,
ACAP2, ACAP3, ACAT1, ACAT2, ACBD3, ACBD4, ACBD5, ACBD6, ACBD7, ACCS, ACCSL, ACD, ACE, ACE2, ACER1, ACER2, ACER3, ACHE, ACIN1, ACKR1, ACKR2, ACKR3, ACKR4, ACKR5, ACLY,
ACO1, ACO2, ACOD1, ACOT1, ACOT11, ACOT12, ACOT13, ACOT2, ACOT4, ACOT6, ACOT7, ACOT8, ACOT9, ACOX1, ACOX2, ACOX3, ACOXL, ACP1, ACP2, ACP3, ACP4, ACP5, ACP6, ACP7, ACRBP,
ACSBG1, ACSBG2, ACSF2, ACSF3, ACSL1, ACSL3, ACSL4, ACSL5, ACSL6, ACSM1, ACSM3, ACSM4, ACSM5, ACSM6, ACSS1, ACSS2, ACSS3, ACTA1, ACTA2, ACTB, ACTBL2, ACTG1, ACTL10, ACTL6A, ACTL6B,
ACTL7B, ACTL8, ACTL9, ACTMAP, ACTN1, ACTN2, ACTN3, ACTN4, ACTR10, ACTR1A, ACTR1B, ACTR2, ACTR3, ACTR3B, ACTR3C, ACTR5, ACTR6, ACTR8, ACTRT3, ACVR1, ACVR1B, ACVR1C, ACVR2A, ACVR2B, ACVRL1,
ACY1, ACY3, ACYP1, ACYP2, ADA, ADA2, ADAD2, ADAM10, ADAM11, ADAM12, ADAM15, ADAM17, ADAM18, ADAM19, ADAM20, ADAM22, ADAM23, ADAM28, ADAM29, ADAM30, ADAM32, ADAM33, ADAM8, ADAM9, ADAMDEC1,
ADAMTS1, ADAMTS10, ADAMTS13, ADAMTS14, ADAMTS15, ADAMTS16, ADAMTS17, ADAMTS18, ADAMTS19, ADAMTS2, ADAMTS20, ADAMTS3, ADAMTS4, ADAMTS5, ADAMTS6, ADAMTS7, ADAMTS8, ADAMTS9, ADAMTSL1, ADAMTSL2, ADAMTSL3, ADAMTSL4, ADAMTSL5, ADAP1, ADAP2,
ADAR, ADARB1, ADARB2, ADAT1, ADAT2, ADAT3, ADCK1, ADCK2, ADCK5, ADCY1, ADCY10, ADCY2, ADCY3, ADCY4, ADCY5, ADCY6, ADCY7, ADCY8, ADCY9, ADCYAP1, ADCYAP1R1, ADD1, ADD2, ADD3, ADGB,
ADGRA1, ADGRA2, ADGRA3, ADGRB1, ADGRB2, ADGRB3, ADGRD1, ADGRD2, ADGRE1, ADGRE2, ADGRE3, ADGRE5, ADGRF1, ADGRF2P, ADGRF3, ADGRF4, ADGRF5, ADGRG1, ADGRG3, ADGRG5, ADGRG6, ADGRG7, ADGRL1, ADGRL2, ADGRL3,
ADGRL4, ADGRV1, ADH4, ADH5, ADH6, ADH7, ADHFE1, ADI1, ADIG, ADIPOQ, ADIPOR1, ADIPOR2, ADIRF, ADISSP, ADK, ADM, ADM2, ADM5, ADNP, ADNP2, ADO, ADORA1, ADORA2A, ADORA2B, ADORA3,
ADPGK, ADPRH, ADPRHL1, ADPRM, ADPRS, ADRA1A, ADRA1B, ADRA1D, ADRA2A, ADRA2B, ADRA2C, ADRB1, ADRB2, ADRB3, ADRM1, ADSL, ADSS1, ADSS2, ADTRP, AEBP1, AEBP2, AEN, AFAP1, AFAP1L1, AFAP1L2,
AFDN, AFF1, AFF2, AFF3, AFF4, AFG1L, AFG2A, AFG2B, AFG3L2, AFM, AFMID, AFP, AFTPH, AGA, AGAP1, AGAP2, AGAP3, AGAP4, AGAP5, AGAP6, AGBL2, AGBL3, AGBL4, AGBL5, AGER,
AGFG1, AGFG2, AGGF1, AGK, AGL, AGMAT, AGMO, AGO1, AGO2, AGO3, AGO4, AGPAT1, AGPAT2, AGPAT3, AGPAT4, AGPAT5, AGPS, AGR2, AGR3, AGRN, AGRP, AGT, AGTPBP1, AGTR1, AGTRAP,
AGXT, AHCTF1, AHCY, AHCYL1, AHCYL2, AHDC1, AHI1, AHNAK, AHNAK2, AHR, AHRR, AHSA1, AHSA2P, AHSG, AHSP, AICDA, AIDA, AIF1, AIF1L, AIFM1, AIFM2, AIFM3, AIG1, AIM2, AIMP1,
AIMP2, AIP, AIPL1, AIRE, AIRIM, AJAP1, AJM1, AJUBA, AK1, AK2, AK3, AK4, AK5, AK6, AK7, AK8, AK9, AKAIN1, AKAP1, AKAP10, AKAP11, AKAP12, AKAP13, AKAP17A, AKAP19,
AKAP3, AKAP4, AKAP5, AKAP6, AKAP7, AKAP8, AKAP8L, AKAP9, AKIP1, AKIRIN1, AKIRIN2, AKNA, AKNAD1, AKR1A1, AKR1B1, AKR1B10, AKR1B15, AKR1C1, AKR1C2, AKR1C3, AKR1C4, AKR1D1, AKR1E2, AKR7A2, AKT1,
AKT1S1, AKT2, AKT3, AKTIP, ALAD, ALAS1, ALAS2, ALB, ALCAM, ALDH16A1, ALDH18A1, ALDH1A1, ALDH1A2, ALDH1A3, ALDH1B1, ALDH1L1, ALDH1L2, ALDH2, ALDH3A1, ALDH3A2, ALDH3B1, ALDH3B2, ALDH4A1, ALDH5A1, ALDH6A1,
ALDH7A1, ALDH8A1, ALDH9A1, ALDOA, ALDOB, ALDOC, ALG1, ALG10, ALG10B, ALG11, ALG12, ALG13, ALG14, ALG1L1P, ALG1L2, ALG2, ALG3, ALG5, ALG6, ALG8, ALG9, ALK, ALKAL1, ALKAL2, ALKBH1,
ALKBH2, ALKBH3, ALKBH4, ALKBH5, ALKBH6, ALKBH7, ALKBH8, ALLC, ALMS1, ALOX12, ALOX12B, ALOX15, ALOX15B, ALOX5, ALOX5AP, ALOXE3, ALPK1, ALPK2, ALPL, ALPP, ALS2, ALS2CL, ALX1, ALX3, ALX4,
ALYREF, AMACR, AMBN, AMBP, AMBRA1, AMD1, AMDHD1, AMDHD2, AMER1, AMER3, AMFR, AMH, AMHR2, AMIGO1, AMIGO2, AMIGO3, AMMECR1, AMMECR1L, AMN, AMN1, AMOT, AMOTL1, AMOTL2, AMPD1, AMPD2,
AMPD3, AMPH, AMT, AMTN, AMY2A, AMZ1, AMZ2, ANAPC1, ANAPC10, ANAPC11, ANAPC13, ANAPC15, ANAPC16, ANAPC2, ANAPC4, ANAPC5, ANAPC7, ANG, ANGEL1, ANGEL2, ANGPT1, ANGPT2, ANGPTL1, ANGPTL2, ANGPTL3,
ANGPTL4, ANGPTL6, ANGPTL7, ANGPTL8, ANK1, ANK2, ANK3, ANKAR, ANKDD1A, ANKDD1B, ANKEF1, ANKFN1, ANKFY1, ANKH, ANKHD1, ANKHD1-EIF4EBP3, ANKIB1, ANKK1, ANKLE1, ANKLE2, ANKMY1, ANKMY2, ANKRA2, ANKRD1, ANKRD10,
ANKRD11, ANKRD12, ANKRD13A, ANKRD13B, ANKRD13C, ANKRD13C-DT, ANKRD13D, ANKRD16, ANKRD17, ANKRD18A, ANKRD18B, ANKRD2, ANKRD20A1, ANKRD20A2P, ANKRD20A3P, ANKRD20A4P, ANKRD20A8P, ANKRD22, ANKRD23, ANKRD24, ANKRD26, ANKRD27, ANKRD28, ANKRD29, ANKRD30BL,
ANKRD31, ANKRD33, ANKRD33B, ANKRD34A, ANKRD34B, ANKRD34C, ANKRD35, ANKRD36, ANKRD36B, ANKRD36C, ANKRD37, ANKRD39, ANKRD40, ANKRD40CL, ANKRD42, ANKRD44, ANKRD45, ANKRD46, ANKRD49, ANKRD50, ANKRD52, ANKRD53, ANKRD54, ANKRD55, ANKRD6,
ANKRD60, ANKRD61, ANKRD62, ANKRD63, ANKRD65, ANKRD66, ANKRD7, ANKRD9, ANKS1A, ANKS1B, ANKS3, ANKS4B, ANKS6, ANKUB1, ANKZF1, ANLN, ANO1, ANO10, ANO2, ANO3, ANO4, ANO5, ANO6, ANO7, ANO8,
ANO9, ANOS1, ANP32A, ANP32B, ANP32E, ANPEP, ANTKMT, ANTXR1, ANTXR2, ANTXRL, ANXA1, ANXA10, ANXA11, ANXA13, ANXA2, ANXA2R, ANXA3, ANXA4, ANXA5, ANXA6, ANXA7, ANXA8, ANXA8L1, ANXA9, AOAH,
AOC1, AOC2, AOPEP, AOX1, AP1AR, AP1B1, AP1G1, AP1G2, AP1M1, AP1M2, AP1S1, AP1S2, AP1S3, AP2A1, AP2A2, AP2B1, AP2M1, AP2S1, AP3B1, AP3B2, AP3D1, AP3M1, AP3M2, AP3S1, AP3S2,
AP4B1, AP4E1, AP4M1, AP4S1, AP5B1, AP5M1, AP5S1, AP5Z1, APAF1, APBA1, APBA2, APBA3, APBB1, APBB1IP, APBB2, APBB3, APC, APC2, APCDD1, APCDD1L, APEH, APELA, APEX1, APEX2, APH1A,
APH1B, API5, APIP, APLF, APLN, APLNR, APLP1, APLP2, APMAP, APOA1, APOA2, APOA5, APOB, APOBEC1, APOBEC2, APOBEC3A, APOBEC3B, APOBEC3C, APOBEC3D, APOBEC3F, APOBEC3G, APOBEC3H, APOBEC4, APOBR, APOC1,
APOC2, APOC3, APOC4, APOD, APOE, APOF, APOH, APOL1, APOL2, APOL3, APOL4, APOL6, APOLD1, APOM, APOO, APOOL, APP, APPBP2, APPL1, APPL2, APRT, APTX, AQP1, AQP10, AQP11,
AQP2, AQP3, AQP4, AQP5, AQP6, AQP7, AQP8, AQP9, AQR, AR, ARAF, ARAP1, ARAP2, ARAP3, ARB2A, ARC, ARCN1, AREG, AREL1, ARF1, ARF3, ARF4, ARF5, ARF6, ARFGAP1,
ARFGAP2, ARFGAP3, ARFGEF1, ARFGEF2, ARFGEF3, ARFIP1, ARFIP2, ARFRP1, ARG2, ARGLU1, ARHGAP1, ARHGAP10, ARHGAP11A, ARHGAP11B, ARHGAP12, ARHGAP15, ARHGAP17, ARHGAP18, ARHGAP19, ARHGAP20, ARHGAP21, ARHGAP22, ARHGAP23, ARHGAP24, ARHGAP25,
ARHGAP26, ARHGAP27, ARHGAP28, ARHGAP29, ARHGAP30, ARHGAP31, ARHGAP32, ARHGAP33, ARHGAP35, ARHGAP36, ARHGAP39, ARHGAP4, ARHGAP40, ARHGAP42, ARHGAP44, ARHGAP45, ARHGAP5, ARHGAP6, ARHGAP8, ARHGAP9, ARHGDIA, ARHGDIB, ARHGDIG, ARHGEF1, ARHGEF10,
ARHGEF10L, ARHGEF11, ARHGEF12, ARHGEF15, ARHGEF16, ARHGEF17, ARHGEF18, ARHGEF19, ARHGEF2, ARHGEF25, ARHGEF26, ARHGEF28, ARHGEF3, ARHGEF33, ARHGEF37, ARHGEF38, ARHGEF39, ARHGEF4, ARHGEF40, ARHGEF6, ARHGEF7, ARHGEF9, ARID1A, ARID1B, ARID2,
ARID3A, ARID3B, ARID3C, ARID4A, ARID4B, ARID5A, ARID5B, ARIH1, ARIH2, ARIH2OS, ARK2C, ARK2N, ARL1, ARL10, ARL11, ARL13B, ARL14, ARL14EP, ARL14EPL, ARL15, ARL16, ARL17A, ARL2, ARL2-SNX15, ARL2BP,
ARL3, ARL4A, ARL4C, ARL4D, ARL5A, ARL5B, ARL5C, ARL6, ARL6IP1, ARL6IP4, ARL6IP5, ARL6IP6, ARL8A, ARL8B, ARL9, ARLN, ARMC1, ARMC10, ARMC12, ARMC2, ARMC3, ARMC5, ARMC6, ARMC7, ARMC8,
ARMC9, ARMCX1, ARMCX2, ARMCX3, ARMCX4, ARMCX5, ARMCX6, ARMH1, ARMH2, ARMH3, ARMH4, ARNT, ARNT2, ARPC1A, ARPC1B, ARPC2, ARPC3, ARPC4, ARPC4-TTLL3, ARPC5, ARPC5L, ARPIN, ARPIN-AP3S2, ARPP19, ARPP21,
ARRB1, ARRB2, ARRDC1, ARRDC2, ARRDC3, ARRDC4, ARSA, ARSB, ARSD, ARSF, ARSG, ARSI, ARSJ, ARSK, ARSL, ART1, ART3, ART4, ART5, ARTN, ARV1, ARVCF, ARX, AS3MT, ASAH1,
ASAH2, ASAH2B, ASAP1, ASAP2, ASAP3, ASB1, ASB13, ASB14, ASB16, ASB2, ASB3, ASB4, ASB5, ASB6, ASB7, ASB8, ASB9, ASCC1, ASCC2, ASCC3, ASCL1, ASCL2, ASCL4, ASCL5, ASDURF,
ASF1A, ASF1B, ASGR1, ASGR2, ASH1L, ASH2L, ASIC1, ASIC2, ASIC3, ASIC4, ASIP, ASL, ASMTL, ASNS, ASNSD1, ASPDH, ASPG, ASPH, ASPHD1, ASPHD2, ASPM, ASPN, ASPNAT, ASPRV1, ASPSCR1,
ASRGL1, ASS1, ASTE1, ASTL, ASTN1, ASTN2, ASXL1, ASXL2, ASXL3, ATAD1, ATAD2, ATAD2B, ATAD3A, ATAD3B, ATAD3C, ATAD5, ATAT1, ATCAY, ATE1, ATF1, ATF2, ATF3, ATF4, ATF5, ATF6,
ATF6B, ATF7, ATF7-NPFF, ATF7IP, ATF7IP2, ATG10, ATG101, ATG12, ATG13, ATG14, ATG16L1, ATG16L2, ATG2A, ATG2B, ATG3, ATG4A, ATG4B, ATG4C, ATG4D, ATG5, ATG7, ATG9A, ATG9B, ATIC, ATL1,
ATL2, ATL3, ATM, ATMIN, ATN1, ATOH1, ATOH8, ATOSA, ATOSB, ATOX1, ATP10A, ATP10B, ATP10D, ATP11A, ATP11B, ATP11C, ATP12A, ATP13A1, ATP13A2, ATP13A3, ATP13A4, ATP13A5, ATP1A1, ATP1A3, ATP1A4,
ATP1B1, ATP1B2, ATP1B3, ATP23, ATP2A1, ATP2A2, ATP2A3, ATP2B1, ATP2B2, ATP2B3, ATP2B4, ATP2C1, ATP2C2, ATP4A, ATP5F1A, ATP5F1B, ATP5F1C, ATP5F1D, ATP5F1E, ATP5F1EP2, ATP5IF1, ATP5MC1, ATP5MC2, ATP5MC3, ATP5ME,
ATP5MF, ATP5MF-PTCD1, ATP5MG, ATP5MJ, ATP5MK, ATP5PB, ATP5PD, ATP5PF, ATP5PO, ATP6AP1, ATP6AP1L, ATP6AP2, ATP6V0A1, ATP6V0A2, ATP6V0A4, ATP6V0B, ATP6V0C, ATP6V0D1, ATP6V0D2, ATP6V0E1, ATP6V0E2, ATP6V1A, ATP6V1B1, ATP6V1B2, ATP6V1C1,
ATP6V1C2, ATP6V1D, ATP6V1E1, ATP6V1E2, ATP6V1F, ATP6V1G1, ATP6V1G2, ATP6V1G2-DDX39B, ATP6V1G3, ATP6V1H, ATP7A, ATP7B, ATP8A1, ATP8A2, ATP8B1, ATP8B2, ATP8B3, ATP8B4, ATP9A, ATP9B, ATPAF1, ATPAF2, ATPSCKMT, ATR, ATRAID,
ATRIP, ATRN, ATRNL1, ATRX, ATXN1, ATXN10, ATXN1L, ATXN2, ATXN2L, ATXN3, ATXN3L, ATXN7, ATXN7L1, ATXN7L2, ATXN7L3, ATXN7L3B, AUH, AUNIP, AUP1, AURKA, AURKAIP1, AURKB, AURKC, AUTS2, AVEN,
AVIL, AVL9, AVP, AVPI1, AVPR1A, AVPR1B, AVPR2, AWAT1, AWAT2, AXDND1, AXIN1, AXIN2, AXL, AZGP1, AZI2, AZIN1, AZIN2, AZU1, B2M, B3GALNT1, B3GALNT2, B3GALT2, B3GALT4, B3GALT5, B3GALT6,
B3GAT1, B3GAT2, B3GAT3, B3GLCT, B3GNT2, B3GNT3, B3GNT4, B3GNT5, B3GNT6, B3GNT7, B3GNT8, B3GNT9, B4GALNT1, B4GALNT2, B4GALNT3, B4GALNT4, B4GALT1, B4GALT2, B4GALT3, B4GALT4, B4GALT5, B4GALT6, B4GALT7, B4GAT1, B9D1,
B9D2, BAALC, BAAT, BABAM1, BABAM2, BACE1, BACE2, BACH1, BACH2, BAD, BAG1, BAG2, BAG3, BAG4, BAG5, BAG6, BAHCC1, BAHD1, BAIAP2, BAIAP2L1, BAIAP2L2, BAIAP3, BAK1, BAMBI, BANF1,
BANF2, BANK1, BANP, BAP1, BAP18, BARD1, BARHL1, BARHL2, BARX1, BARX2, BASP1, BATF, BATF2, BATF3, BAX, BAZ1A, BAZ1B, BAZ2A, BAZ2B, BBC3, BBIP1, BBLN, BBOF1, BBOX1, BBS1,
BBS10, BBS12, BBS2, BBS4, BBS5, BBS7, BBS9, BBX, BCAM, BCAN, BCAP29, BCAP31, BCAR1, BCAR3, BCAS1, BCAS2, BCAS3, BCAS4, BCAT1, BCAT2, BCCIP, BCDIN3D, BCHE, BCKDHA, BCKDHB,
BCKDK, BCL10, BCL11A, BCL11B, BCL2, BCL2A1, BCL2L1, BCL2L10, BCL2L11, BCL2L12, BCL2L13, BCL2L14, BCL2L15, BCL2L2, BCL3, BCL6, BCL6B, BCL7A, BCL7B, BCL7C, BCL9, BCL9L, BCLAF1, BCO1, BCO2,
BCOR, BCORL1, BCR, BCS1L, BDH1, BDH2, BDKRB1, BDKRB2, BDNF, BDP1, BEAN1, BECN1, BEGAIN, BEND2, BEND3, BEND4, BEND5, BEND6, BEND7, BEST1, BEST2, BEST3, BEST4, BET1, BET1L,
BEX1, BEX2, BEX3, BEX4, BFAR, BFSP1, BFSP2, BGLAP, BHLHA15, BHLHA9, BHLHE22, BHLHE23, BHLHE40, BHLHE41, BHMT, BHMT2, BICC1, BICD1, BICD2, BICDL1, BICDL2, BICRA, BICRAL, BID, BIK,
BIN1, BIN2, BIN3, BIRC2, BIRC3, BIRC5, BIRC6, BIRC7, BIVM, BKGD, BLACE, BLCAP, BLK, BLM, BLMH, BLNK, BLOC1S1, BLOC1S2, BLOC1S3, BLOC1S4, BLOC1S5, BLOC1S5-TXNDC5, BLOC1S6, BLTP1, BLTP2,
BLTP3A, BLTP3B, BLVRA, BLVRB, BLZF1, BMAL1, BMAL2, BMERB1, BMF, BMI1, BMP1, BMP10, BMP2, BMP2K, BMP3, BMP4, BMP5, BMP6, BMP7, BMP8A, BMP8B, BMPER, BMPR1A, BMPR1B, BMPR2,
BMS1, BMX, BNC1, BNC2, BNIP1, BNIP2, BNIP3, BNIP3L, BNIP5, BNIPL, BOC, BOD1, BOD1L1, BOK, BOLA1, BOLA3, BOLL, BOP1, BORA, BORCS5, BORCS6, BORCS7, BORCS7-ASMT, BORCS8, BPGM,
BPHL, BPI, BPIFB4, BPIFC, BPNT1, BPNT2, BPTF, BRAF, BRAP, BRAT1, BRCA1, BRCA2, BRCC3, BRD1, BRD10, BRD2, BRD3, BRD3OS, BRD4, BRD7, BRD8, BRD9, BRDT, BRF1, BRF2,
BRI3, BRI3BP, BRICD5, BRINP1, BRINP2, BRINP3, BRIP1, BRIX1, BRK1, BRME1, BRMS1, BRMS1L, BROX, BRPF1, BRPF3, BRSK1, BRSK2, BRWD1, BRWD3, BSCL2, BSDC1, BSG, BSN, BSPH1, BSPRY,
BST1, BST2, BSX, BTAF1, BTBD1, BTBD10, BTBD16, BTBD17, BTBD18, BTBD19, BTBD2, BTBD3, BTBD6, BTBD7, BTBD8, BTBD9, BTC, BTD, BTF3, BTF3L4, BTG1, BTG2, BTG3, BTG4, BTK,
BTLA, BTN2A1, BTN2A2, BTN3A1, BTN3A2, BTN3A3, BTNL2, BTNL8, BTNL9, BTRC, BUB1, BUB1B, BUB3, BUD13, BUD23, BUD31, BYSL, BZW1, BZW2, C10orf105, C10orf120, C10orf143, C10orf53, C10orf55, C10orf67,
C10orf71, C10orf90, C11orf16, C11orf21, C11orf24, C11orf40, C11orf42, C11orf52, C11orf65, C11orf68, C11orf71, C11orf86, C11orf91, C11orf96, C11orf97, C11orf98, C12orf42, C12orf43, C12orf56, C12orf57, C12orf60, C12orf71, C12orf76, C13orf46, C14orf119,
C14orf132, C14orf180, C14orf39, C14orf93, C15orf40, C15orf61, C15orf62, C16orf46, C16orf54, C16orf86, C16orf95, C16orf96, C17orf100, C17orf107, C17orf113, C17orf58, C17orf67, C17orf75, C18orf21, C18orf32, C18orf54, C18orf63, C19orf12, C19orf25, C19orf33,
C19orf38, C19orf44, C19orf47, C19orf48P, C19orf53, C19orf67, C19orf73, C19orf81, C19orf84, C19orf85, C1D, C1GALT1, C1GALT1C1, C1GALT1C1L, C1orf105, C1orf115, C1orf116, C1orf122, C1orf141, C1orf159, C1orf162, C1orf167, C1orf174, C1orf198, C1orf21,
C1orf210, C1orf216, C1orf226, C1orf232, C1orf35, C1orf50, C1orf52, C1orf53, C1orf54, C1orf56, C1orf74, C1orf87, C1orf94, C1QA, C1QB, C1QBP, C1QC, C1QL1, C1QL2, C1QL3, C1QL4, C1QTNF1, C1QTNF12, C1QTNF2, C1QTNF3,
C1QTNF4, C1QTNF5, C1QTNF6, C1QTNF7, C1QTNF8, C1QTNF9, C1QTNF9B, C1R, C1RL, C1S, C2, C20orf141, C20orf144, C20orf202, C20orf203, C20orf204, C20orf96, C21orf58, C21orf91, C22orf15, C22orf23, C22orf31, C22orf39, C22orf42, C22orf46P,
C2CD2, C2CD2L, C2CD3, C2CD4A, C2CD4B, C2CD4C, C2CD4D, C2CD5, C2orf15, C2orf42, C2orf66, C2orf68, C2orf69, C2orf72, C2orf76, C2orf78, C2orf80, C2orf81, C2orf92, C3, C3AR1, C3orf18, C3orf22, C3orf36, C3orf38,
C3orf49, C3orf52, C3orf62, C3orf70, C3orf80, C3orf85, C3orf86P, C4A, C4BPA, C4BPB, C4orf17, C4orf33, C4orf36, C4orf46, C4orf51, C4orf54, C5, C5AR1, C5AR2, C5orf15, C5orf22, C5orf24, C5orf34, C5orf46, C5orf47,
C5orf52, C5orf58, C5orf63, C6orf118, C6orf120, C6orf132, C6orf136, C6orf141, C6orf15, C6orf163, C6orf47, C6orf52, C6orf58, C6orf62, C6orf89, C7, C7orf25, C7orf33, C7orf57, C8B, C8G, C8orf33, C8orf34, C8orf44, C8orf48,
C8orf58, C8orf74, C8orf76, C8orf82, C8orf88, C9, C9orf152, C9orf153, C9orf40, C9orf43, C9orf50, C9orf72, C9orf78, C9orf85, CA1, CA10, CA11, CA12, CA13, CA14, CA2, CA3, CA4, CA5A, CA5B,
CA6, CA7, CA8, CA9, CAAP1, CAB39, CAB39L, CABCOCO1, CABIN1, CABLES1, CABLES2, CABP1, CABP2, CABP4, CABP5, CABP7, CABYR, CACFD1, CACHD1, CACNA1A, CACNA1B, CACNA1C, CACNA1D, CACNA1E, CACNA1F,
CACNA1G, CACNA1H, CACNA1I, CACNA1S, CACNA2D1, CACNA2D2, CACNA2D3, CACNA2D4, CACNB1, CACNB2, CACNB3, CACNB4, CACNG2, CACNG5, CACNG6, CACNG7, CACNG8, CACTIN, CACUL1, CACYBP, CAD, CADM1, CADM2, CADM3, CADM4,
CADPS, CADPS2, CAGE1, CALB1, CALB2, CALCA, CALCB, CALCOCO1, CALCOCO2, CALCR, CALCRL, CALD1, CALHM2, CALHM3, CALHM4, CALHM5, CALHM6, CALM1, CALM2, CALM3, CALML3, CALML4, CALML5, CALML6, CALN1,
CALR, CALR3, CALU, CALY, CAMK1, CAMK1D, CAMK1G, CAMK2A, CAMK2B, CAMK2D, CAMK2G, CAMK2N1, CAMK2N2, CAMK4, CAMKK1, CAMKK2, CAMKMT, CAMKV, CAMLG, CAMP, CAMSAP1, CAMSAP2, CAMSAP3, CAMTA1, CAMTA2,
CAND1, CAND2, CANT1, CANX, CAP1, CAP2, CAPG, CAPN1, CAPN10, CAPN12, CAPN13, CAPN14, CAPN15, CAPN2, CAPN3, CAPN5, CAPN7, CAPN8, CAPN9, CAPNS1, CAPNS2, CAPRIN1, CAPRIN2, CAPS, CAPS2,
CAPSL, CAPZA1, CAPZA2, CAPZA3, CAPZB, CARD10, CARD11, CARD14, CARD16, CARD19, CARD6, CARD8, CARD9, CARF, CARHSP1, CARINH, CARM1, CARMIL1, CARMIL2, CARMIL3, CARNMT1, CARNS1, CARS1, CARS2, CARTPT,
CASC3, CASD1, CASK, CASKIN1, CASKIN2, CASP1, CASP10, CASP12, CASP2, CASP3, CASP4, CASP5, CASP6, CASP7, CASP8, CASP9, CASQ1, CASR, CASS4, CAST, CASTOR1, CASTOR2, CASTOR3P, CASZ1, CAT,
CATIP, CATSPER1, CATSPER3, CATSPER4, CATSPERB, CATSPERD, CATSPERE, CATSPERG, CATSPERQ, CATSPERZ, CAV1, CAV2, CAVIN1, CAVIN2, CAVIN3, CAVIN4, CBARP, CBFA2T2, CBFA2T3, CBFB, CBL, CBLB, CBLC, CBLIF, CBLL1,
CBLN1, CBLN2, CBLN3, CBR1, CBR3, CBR4, CBS, CBX1, CBX2, CBX3, CBX4, CBX5, CBX6, CBX7, CBX8, CBY1, CBY3, CC2D1A, CC2D1B, CC2D2A, CC2D2B, CCAR1, CCAR2, CCBE1, CCDC102A,
CCDC102B, CCDC106, CCDC107, CCDC110, CCDC112, CCDC116, CCDC117, CCDC12, CCDC120, CCDC121, CCDC122, CCDC124, CCDC125, CCDC126, CCDC127, CCDC13, CCDC134, CCDC136, CCDC137, CCDC138, CCDC14, CCDC140, CCDC141, CCDC142, CCDC144A,
CCDC144NL, CCDC146, CCDC148, CCDC149, CCDC15, CCDC150, CCDC152, CCDC154, CCDC157, CCDC158, CCDC159, CCDC163, CCDC166, CCDC167, CCDC169, CCDC170, CCDC171, CCDC174, CCDC175, CCDC177, CCDC178, CCDC18, CCDC180, CCDC181, CCDC183,
CCDC184, CCDC185, CCDC186, CCDC187, CCDC188, CCDC190, CCDC191, CCDC192, CCDC194, CCDC196, CCDC197, CCDC198, CCDC22, CCDC24, CCDC25, CCDC27, CCDC28A, CCDC28A-AS1, CCDC28B, CCDC3, CCDC30, CCDC32, CCDC33, CCDC34, CCDC38,
CCDC39, CCDC40, CCDC42, CCDC43, CCDC47, CCDC50, CCDC51, CCDC54, CCDC57, CCDC59, CCDC6, CCDC60, CCDC61, CCDC62, CCDC63, CCDC66, CCDC68, CCDC69, CCDC7, CCDC70, CCDC71, CCDC71L, CCDC73, CCDC74A, CCDC74B,
CCDC77, CCDC78, CCDC8, CCDC80, CCDC81, CCDC82, CCDC83, CCDC85A, CCDC85B, CCDC85C, CCDC86, CCDC87, CCDC88A, CCDC88B, CCDC88C, CCDC89, CCDC9, CCDC90B, CCDC91, CCDC92, CCDC93, CCDC97, CCDC9B, CCER1, CCER2,
CCHCR1, CCIN, CCK, CCKBR, CCL1, CCL15, CCL15-CCL14, CCL17, CCL19, CCL2, CCL20, CCL21, CCL22, CCL23, CCL24, CCL25, CCL26, CCL27, CCL28, CCL3, CCL3L1, CCL4, CCL4L1, CCL5, CCL7,
CCL8, CCM2, CCM2L, CCN1, CCN2, CCN3, CCN4, CCN5, CCN6, CCNA1, CCNA2, CCNB1, CCNB1IP1, CCNB2, CCNB3, CCNC, CCND1, CCND2, CCND3, CCNDBP1, CCNE1, CCNE2, CCNF, CCNG1, CCNG2,
CCNH, CCNI, CCNI2, CCNJ, CCNJL, CCNK, CCNL1, CCNL2, CCNO, CCNP, CCNQ, CCNT1, CCNT2, CCNY, CCNYL1, CCP110, CCPG1, CCR1, CCR10, CCR2, CCR3, CCR4, CCR5, CCR6, CCR7,
CCR8, CCRL2, CCS, CCSAP, CCSER1, CCSER2, CCT2, CCT3, CCT4, CCT5, CCT6A, CCT6B, CCT7, CCT8, CCZ1, CCZ1B, CD101, CD109, CD14, CD151, CD160, CD163, CD163L1, CD164, CD164L2,
CD177, CD180, CD19, CD1A, CD1C, CD1D, CD1E, CD2, CD200, CD200R1, CD200R1L, CD207, CD209, CD22, CD226, CD24, CD244, CD247, CD248, CD27, CD274, CD276, CD28, CD2AP, CD2BP2,
CD300A, CD300E, CD300LB, CD300LD, CD300LF, CD300LG, CD302, CD320, CD33, CD34, CD36, CD37, CD38, CD3D, CD3E, CD3G, CD4, CD40, CD40LG, CD44, CD46, CD47, CD48, CD5, CD52,
CD53, CD55, CD58, CD59, CD5L, CD6, CD63, CD68, CD69, CD7, CD70, CD72, CD74, CD79A, CD79B, CD80, CD81, CD82, CD83, CD84, CD86, CD8A, CD9, CD93, CD96,
CD99, CD99L2, CDA, CDADC1, CDAN1, CDC123, CDC14A, CDC14B, CDC16, CDC20, CDC20B, CDC23, CDC25A, CDC25B, CDC25C, CDC26, CDC27, CDC34, CDC37, CDC37L1, CDC40, CDC42, CDC42BPA, CDC42BPB, CDC42BPG,
CDC42EP1, CDC42EP2, CDC42EP3, CDC42EP4, CDC42EP5, CDC42SE1, CDC42SE2, CDC45, CDC50A, CDC50B, CDC5L, CDC6, CDC7, CDC73, CDCA2, CDCA3, CDCA4, CDCA5, CDCA7, CDCA7L, CDCA8, CDCP1, CDCP2, CDH1, CDH10,
CDH11, CDH12, CDH15, CDH16, CDH17, CDH18, CDH19, CDH2, CDH20, CDH22, CDH23, CDH24, CDH26, CDH3, CDH4, CDH5, CDH6, CDH7, CDH8, CDH9, CDHR1, CDHR2, CDHR3, CDHR4, CDHR5,
CDIN1, CDIP1, CDIPT, CDK1, CDK10, CDK11A, CDK11B, CDK12, CDK13, CDK14, CDK15, CDK16, CDK17, CDK18, CDK19, CDK2, CDK20, CDK2AP1, CDK2AP2, CDK3, CDK4, CDK5, CDK5R1, CDK5R2, CDK5RAP1,
CDK5RAP2, CDK5RAP3, CDK6, CDK7, CDK8, CDK9, CDKAL1, CDKL1, CDKL2, CDKL3, CDKL4, CDKL5, CDKN1A, CDKN1B, CDKN1C, CDKN2A, CDKN2AIP, CDKN2B, CDKN2C, CDKN2D, CDKN3, CDNF, CDO1, CDON, CDPF1,
CDR2, CDR2L, CDRT4, CDS1, CDS2, CDT1, CDV3, CDX2, CDYL, CDYL2, CEACAM1, CEACAM16, CEACAM18, CEACAM19, CEACAM21, CEACAM3, CEACAM4, CEACAM5, CEACAM7, CEBPA, CEBPB, CEBPD, CEBPE, CEBPG, CEBPZ,
CEBPZOS, CECR2, CEL, CELA1, CELA2A, CELA2B, CELA3A, CELA3B, CELF1, CELF2, CELF3, CELF4, CELF5, CELF6, CELSR1, CELSR2, CELSR3, CEMIP, CEMIP2, CEMP1, CENATAC, CEND1, CENPA, CENPB, CENPBD1P,
CENPC, CENPE, CENPF, CENPH, CENPI, CENPK, CENPL, CENPM, CENPN, CENPO, CENPP, CENPQ, CENPS, CENPS-CORT, CENPT, CENPU, CENPV, CENPW, CENPX, CEP104, CEP112, CEP120, CEP126, CEP128, CEP131,
CEP135, CEP15, CEP152, CEP162, CEP164, CEP170, CEP170B, CEP19, CEP192, CEP20, CEP250, CEP290, CEP295, CEP295NL, CEP350, CEP41, CEP43, CEP44, CEP55, CEP57, CEP57L1, CEP63, CEP68, CEP70, CEP72,
CEP76, CEP78, CEP83, CEP85, CEP85L, CEP89, CEP95, CEP97, CEPT1, CER1, CERCAM, CERK, CERKL, CERS1, CERS2, CERS3, CERS4, CERS5, CERS6, CERT1, CES1, CES2, CES3, CES4A, CES5A,
CETN2, CETN3, CETP, CFAP100, CFAP107, CFAP119, CFAP126, CFAP141, CFAP144, CFAP157, CFAP161, CFAP184, CFAP20, CFAP206, CFAP20DC, CFAP210, CFAP221, CFAP251, CFAP263, CFAP276, CFAP298, CFAP298-TCP10L, CFAP299, CFAP300, CFAP36,
CFAP410, CFAP418, CFAP43, CFAP44, CFAP45, CFAP46, CFAP47, CFAP52, CFAP53, CFAP54, CFAP57, CFAP58, CFAP61, CFAP65, CFAP68, CFAP69, CFAP70, CFAP73, CFAP74, CFAP77, CFAP90, CFAP91, CFAP92, CFAP95, CFAP96,
CFAP97, CFAP97D1, CFAP97D2, CFAP99, CFB, CFD, CFDP1, CFH, CFI, CFL1, CFL2, CFLAR, CFP, CFTR, CGA, CGAS, CGB1, CGB2, CGB7, CGGBP1, CGN, CGNL1, CGREF1, CGRRF1, CH25H,
CHAC1, CHAC2, CHAD, CHADL, CHAF1A, CHAF1B, CHAMP1, CHCHD1, CHCHD10, CHCHD2, CHCHD3, CHCHD4, CHCHD5, CHCHD6, CHCHD7, CHCT1, CHD1, CHD1L, CHD2, CHD3, CHD4, CHD5, CHD6, CHD7, CHD8,
CHD9, CHDH, CHEK1, CHEK2, CHERP, CHFR, CHGA, CHGB, CHI3L1, CHI3L2, CHIA, CHIC1, CHIC2, CHID1, CHIT1, CHKA, CHKB, CHKB-CPT1B, CHL1, CHLSN, CHM, CHML, CHMP1A, CHMP1B, CHMP2A,
CHMP2B, CHMP3, CHMP4A, CHMP4B, CHMP4C, CHMP5, CHMP6, CHMP7, CHN1, CHN2, CHODL, CHORDC1, CHP1, CHP2, CHPF, CHPF2, CHPT1, CHRAC1, CHRD, CHRDL1, CHRDL2, CHRM1, CHRM2, CHRM3, CHRM4,
CHRM5, CHRNA1, CHRNA2, CHRNA3, CHRNA4, CHRNA5, CHRNA6, CHRNA7, CHRNA9, CHRNB1, CHRNB4, CHRND, CHRNE, CHRNG, CHST1, CHST10, CHST11, CHST12, CHST13, CHST14, CHST15, CHST2, CHST3, CHST4, CHST5,
CHST6, CHST7, CHST8, CHST9, CHSY1, CHSY3, CHTF18, CHTF8, CHTOP, CHUK, CHURC1, CHURC1-FNTB, CIAO1, CIAO2A, CIAO2B, CIAO3, CIAPIN1, CIART, CIB1, CIB2, CIB3, CIB4, CIBAR1, CIBAR2, CIC,
CIDEA, CIDEB, CIDEC, CIITA, CILK1, CILP, CILP2, CIMAP1B, CIMAP1C, CIMAP1D, CIMAP2, CIMAP3, CIMIP1, CIMIP2A, CIMIP2B, CIMIP2C, CIMIP4, CIMIP5, CIMIP6, CIMIP7, CINP, CIP2A, CIPC, CIRBP, CIROP,
CIROZ, CIRSR, CISD1, CISD2, CISD3, CISH, CIT, CITED1, CITED2, CITED4, CIZ1, CKAP2, CKAP2L, CKAP4, CKAP5, CKB, CKLF, CKLF-CMTM1, CKM, CKS1B, CKS2, CLASP1, CLASP2, CLASRP, CLBA1,
CLC, CLCA1, CLCA2, CLCA4, CLCC1, CLCF1, CLCN1, CLCN2, CLCN3, CLCN4, CLCN5, CLCN6, CLCN7, CLCNKA, CLCNKB, CLDN1, CLDN10, CLDN11, CLDN12, CLDN14, CLDN15, CLDN16, CLDN19, CLDN2, CLDN20,
CLDN22, CLDN23, CLDN24, CLDN3, CLDN4, CLDN5, CLDN6, CLDN7, CLDN8, CLDN9, CLDND1, CLDND2, CLEC10A, CLEC11A, CLEC12A, CLEC12B, CLEC16A, CLEC17A, CLEC19A, CLEC1A, CLEC2A, CLEC2B, CLEC2D, CLEC2L, CLEC3A,
CLEC3B, CLEC4A, CLEC4C, CLEC4D, CLEC4E, CLEC4G, CLEC6A, CLEC7A, CLEC9A, CLECL1, CLGN, CLHC1, CLIC1, CLIC2, CLIC3, CLIC4, CLIC5, CLINT1, CLIP1, CLIP2, CLIP3, CLIP4, CLK1, CLK2, CLK3,
CLK4, CLLU1-AS1, CLMB, CLMN, CLMP, CLN3, CLN5, CLN6, CLN8, CLNK, CLNS1A, CLOCK, CLP1, CLPB, CLPP, CLPS, CLPSL1, CLPSL2, CLPTM1, CLPTM1L, CLPX, CLRN1, CLSPN, CLSTN1, CLSTN2,
CLSTN3, CLTA, CLTB, CLTC, CLTCL1, CLTRN, CLU, CLUH, CLUL1, CLVS1, CLVS2, CLXN, CLYBL, CMA1, CMAS, CMBL, CMC1, CMC2, CMC4, CMIP, CMKLR1, CMKLR2, CMPK1, CMPK2, CMSS1,
CMTM1, CMTM2, CMTM3, CMTM4, CMTM5, CMTM6, CMTM7, CMTM8, CMTR1, CMTR2, CMYA5, CNBD1, CNBD2, CNBP, CNDP1, CNDP2, CNEP1R1, CNFN, CNGA1, CNGA3, CNGA4, CNGB1, CNGB3, CNIH1, CNIH2,
CNIH3, CNIH4, CNKSR1, CNKSR2, CNKSR3, CNMD, CNN1, CNN2, CNN3, CNNM1, CNNM2, CNNM3, CNNM4, CNOT1, CNOT10, CNOT11, CNOT12, CNOT2, CNOT3, CNOT4, CNOT6, CNOT6L, CNOT7, CNOT8, CNOT9,
CNP, CNPPD1, CNPY1, CNPY2, CNPY3, CNPY4, CNR1, CNR2, CNRIP1, CNST, CNTD1, CNTF, CNTFR, CNTLN, CNTN1, CNTN2, CNTN3, CNTN4, CNTN5, CNTN6, CNTNAP1, CNTNAP2, CNTNAP3, CNTNAP3B, CNTNAP3C,
CNTNAP5, CNTRL, CNTROB, COA1, COA3, COA4, COA5, COA6, COA7, COA8, COASY, COBL, COBLL1, COCH, COG1, COG2, COG3, COG4, COG5, COG6, COG7, COG8, COIL, COL10A1, COL11A1,
COL11A2, COL12A1, COL13A1, COL14A1, COL15A1, COL16A1, COL17A1, COL18A1, COL19A1, COL1A1, COL1A2, COL20A1, COL21A1, COL22A1, COL23A1, COL24A1, COL25A1, COL26A1, COL27A1, COL28A1, COL2A1, COL3A1, COL4A1, COL4A2, COL4A3,
COL4A4, COL4A5, COL4A6, COL5A1, COL5A2, COL5A3, COL6A1, COL6A2, COL6A3, COL6A5, COL6A6, COL7A1, COL8A1, COL8A2, COL9A1, COL9A2, COL9A3, COLEC11, COLEC12, COLGALT1, COLGALT2, COLQ, COMMD1, COMMD10, COMMD2,
COMMD3, COMMD3-BMI1, COMMD4, COMMD5, COMMD6, COMMD7, COMMD8, COMMD9, COMP, COMT, COMTD1, COP1, COPA, COPB1, COPB2, COPE, COPG1, COPG2, COPRS, COPS2, COPS3, COPS4, COPS5, COPS6, COPS7A,
COPS7B, COPS8, COPS9, COPZ1, COPZ2, COQ10A, COQ10B, COQ2, COQ3, COQ4, COQ5, COQ6, COQ7, COQ8A, COQ8B, COQ9, CORIN, CORO1A, CORO1B, CORO1C, CORO2A, CORO2B, CORO6, CORO7, CORO7-PAM16,
COTL1, COX10, COX11, COX14, COX15, COX16, COX17, COX18, COX19, COX20, COX4I1, COX4I2, COX5A, COX5B, COX6A1, COX6B1, COX6B2, COX6C, COX7A1, COX7A2, COX7A2L, COX7B, COX7B2, COX7C, COX8A,
COXFA4, COXFA4L2, COXFA4L3, CP, CPA1, CPA3, CPA4, CPA5, CPA6, CPAMD8, CPAP, CPB1, CPB2, CPD, CPE, CPEB1, CPEB2, CPEB3, CPEB4, CPED1, CPLANE1, CPLANE2, CPLX1, CPLX2, CPLX3,
CPLX4, CPM, CPN1, CPN2, CPNE1, CPNE2, CPNE3, CPNE4, CPNE5, CPNE7, CPNE8, CPNE9, CPO, CPOX, CPPED1, CPQ, CPS1, CPSF1, CPSF2, CPSF3, CPSF4, CPSF4L, CPSF6, CPSF7, CPT1A,
CPT1B, CPT1C, CPT2, CPTP, CPVL, CPXM1, CPXM2, CPZ, CR1, CR1L, CR2, CRABP1, CRABP2, CRACD, CRACDL, CRACR2A, CRACR2B, CRADD, CRAMP1, CRAT, CRB1, CRB2, CRB3, CRBN, CRCP,
CRCT1, CREB1, CREB3, CREB3L1, CREB3L2, CREB3L3, CREB3L4, CREB5, CREBBP, CREBL2, CREBRF, CREBZF, CREG1, CREG2, CRELD1, CRELD2, CREM, CRH, CRHBP, CRHR1, CRHR2, CRIM1, CRIP1, CRIP2, CRIP3,
CRIPAK, CRIPT, CRIPTO, CRISP1, CRISP2, CRISP3, CRISPLD1, CRISPLD2, CRK, CRKL, CRLF1, CRLF2, CRLF3, CRLS1, CRMP1, CRNKL1, CROCC, CROCC2, CROT, CRP, CRPPA, CRTAC1, CRTAM, CRTAP, CRTC1,
CRTC2, CRTC3, CRX, CRY1, CRY2, CRYAB, CRYBA1, CRYBA2, CRYBA4, CRYBB1, CRYBB2, CRYBG1, CRYBG2, CRYBG3, CRYGA, CRYGB, CRYGC, CRYGD, CRYGN, CRYGS, CRYL1, CRYM, CRYZ, CRYZL1, CS,
CSAD, CSDC2, CSDE1, CSE1L, CSF1, CSF1R, CSF2, CSF2RA, CSF2RB, CSF3, CSF3R, CSGALNACT1, CSGALNACT2, CSH1, CSH2, CSHL1, CSK, CSKMT, CSMD1, CSMD2, CSMD3, CSN1S1, CSNK1A1, CSNK1A1L, CSNK1D,
CSNK1E, CSNK1G1, CSNK1G2, CSNK1G3, CSNK2A1, CSNK2A2, CSNK2A3, CSNK2B, CSPG4, CSPG5, CSPP1, CSRNP1, CSRNP2, CSRNP3, CSRP1, CSRP2, CSRP3, CST2, CST3, CST4, CST5, CST6, CST7, CST9, CSTA

Transcription factor: SMARCA4 (SWI/SNF related BAF chromatin remodeling complex subunit ATPase 4)
